# thiamine-phosphate kinase activity

Organism: Pseudomonas aeruginosa PAO1
Source: Gene Ontology annotations
Aspect: molecular function
Evidence codes: IBA biological aspect of ancestor; IEA electronic annotation

Catalysis of the reaction: ATP + thiamine phosphate = ADP + H+ + thiamine diphosphate.

Genes annotated directly (1):
- thiL (thiamine monophosphate kinase): enables, IEA; IBA

Identifier: GO:0009030
Synonyms: thiamin phosphate kinase activity; thiamin-phosphate kinase activity
Parent terms: is a kinase activity; is a phosphotransferase activity, phosphate group as acceptor
